Organism: Rattus norvegicus
Source: Gene Ontology annotations
Aspect: molecular function
Evidence codes: ISO sequence orthology

Genes annotated directly (1):
- Slc7a2 (solute carrier family 7 member 2): enables, ISO

GO term: low-affinity L-arginine transmembrane transporter activity
Enables the transfer of L-arginine from one side of a membrane to the other. In low-affinity transport the transporter is able to bind the solute only if it is present at very high concentrations.
Identifier: GO:0097626
Synonyms: low affinity L-arginine transmembrane transporter activity
Parent terms: is a L-arginine transmembrane transporter activity; is a low-affinity basic amino acid transmembrane transporter activity
